Organism: Homo sapiens
Source: Gene Ontology annotations
Aspect: biological process
Evidence codes: IBA biological aspect of ancestor; IMP mutant phenotype; TAS traceable author statement

Genes annotated directly (3):
- SLMAP (sarcolemma associated protein): involved in, IMP PMID:23064965; IBA
- CAV3 (caveolin 3): involved in, IMP PMID:17275750
- RANGRF (RAN guanine nucleotide release factor): involved in, IMP PMID:21621375; TAS PMID:21621375; IBA

Further genes annotated to more specific terms (2):
- MIR208A (microRNA 208a)
- ANK3 (ankyrin 3)

GO term: regulation of membrane depolarization during cardiac muscle cell action potential
Any process that modulates the frequency, rate or extent of membrane depolarization during a cardiac muscle cell action potential.
Identifier: GO:1900825
Parent terms: is a regulation of membrane depolarization during action potential
Regulates: regulates membrane depolarization during cardiac muscle cell action potential
Child terms with annotated genes: negative regulation of membrane depolarization during cardiac muscle cell action potential (1); positive regulation of membrane depolarization during cardiac muscle cell action potential (2); regulation of membrane depolarization during AV node cell action potential (1)
